Organism: Sus scrofa
Source: Gene Ontology annotations
Aspect: biological process
Evidence codes: IEA electronic annotation

Genes annotated directly (2):
- CCN3 (cellular communication network factor 3): involved in, IEA
- FZD9 (frizzled class receptor 9): involved in, IEA

GO term: bone regeneration
The regrowth of bone following its loss or destruction.
Identifier: GO:1990523
Parent terms: is a tissue regeneration
